Organism: Homo sapiens
Source: Harmonizome dataset GeneRIF Biological Term Annotations
Set type: biological term
Association: gene-biological term associations from literature-supported statements describing functions of genes
Measurement: association by literature curation

Genes (13):
CAMK2G, MAP2K1, MAP2K2, MAPK1, MAPK3, PPP2R2A, PPP2R5D, PRKAR1A, PRKDC, PTPA, RAF1, XRCC5, XRCC6

Set: holoenzymes
